microRNA set: AC007347.1
Species: Homo sapiens
Database: miEAA, NPInter mature

microRNAs (12):
hsa-miR-185-3p, hsa-miR-362-5p, hsa-miR-370-3p, hsa-miR-377-3p, hsa-miR-4306, hsa-miR-199a-5p, hsa-miR-143-3p, hsa-miR-4770, hsa-miR-329-3p, hsa-miR-199b-5p, hsa-miR-6088, hsa-miR-4644
